# monoacylglycerol lipase activity

Organism: Escherichia coli K-12
Source: Gene Ontology annotations
Aspect: molecular function
Evidence codes: IBA biological aspect of ancestor

Catalysis of the reaction: a monoacylglycerol + H2O = a fatty acid + glycerol + H+.

Genes annotated directly (1):
- yheT (putative hydrolase YheT): enables, IBA

Identifier: GO:0047372
Parent terms: is a lipase activity; is a carboxylic ester hydrolase activity
